Gene set: adrenocortical carcinoma cell line
Species: Homo sapiens
Database: Harmonizome dataset TISSUES Text-mining Tissue Protein Expression Evidence Scores
Set type: tissue
Association: protein-tissue associations from automated text-mining of biomedical literature
Measurement: association by text-mining

Genes (116):
- CYP11B2 (cytochrome P450 family 11 subfamily B member 2)
- PCNP (PEST proteolytic signal containing nuclear protein)
- RNF138 (ring finger protein 138)
- CYP11B1 (cytochrome P450 family 11 subfamily B member 1)
- STAR (steroidogenic acute regulatory protein)
- HMGA1 (high mobility group AT-hook 1)
- NR0B1 (nuclear receptor subfamily 0 group B member 1)
- NR5A1 (nuclear receptor subfamily 5 group A member 1)
- CITED2 (Cbp/p300 interacting transactivator with ED-rich tail 2)
- POMC (proopiomelanocortin)
- AKAP1 (A-kinase anchoring protein 1)
- ANXA3 (annexin A3)
- HSD17B1P1 (hydroxysteroid 17-beta dehydrogenase 1 pseudogene 1)
- SULT2B1 (sulfotransferase family 2B member 1)
- PRKAR2B (protein kinase cAMP-dependent type II regulatory subunit beta)
- PPIG (peptidylprolyl isomerase G)
- HNRNPA2B1 (heterogeneous nuclear ribonucleoprotein A2/B1)
- HNRNPK (heterogeneous nuclear ribonucleoprotein K)
- TERF1 (telomeric repeat binding factor 1)
- MC2R (melanocortin 2 receptor)
- APPL1 (adaptor protein, phosphotyrosine interacting with PH domain and leucine zipper 1)
- PRKD1 (protein kinase D1)
- NPR3 (natriuretic peptide receptor 3)
- LTB4R (leukotriene B4 receptor)
- PRKAR1A (protein kinase cAMP-dependent type I regulatory subunit alpha)
- RIPK1 (receptor interacting serine/threonine kinase 1)
- VIP (vasoactive intestinal peptide)
- AKR1C3 (aldo-keto reductase family 1 member C3)
- CRHR2 (corticotropin releasing hormone receptor 2)
- PTER (phosphotriesterase related)
- UTS2 (urotensin 2)
- CYP21A2 (cytochrome P450 family 21 subfamily A member 2)
- AGO2 (argonaute RISC catalytic component 2)
- CREM (cAMP responsive element modulator)
- SCARB1 (scavenger receptor class B member 1)
- FGF1 (fibroblast growth factor 1)
- HSD3B1 (hydroxy-delta-5-steroid dehydrogenase, 3 beta- and steroid delta-isomerase 1)
- HSD17B6 (hydroxysteroid 17-beta dehydrogenase 6)
- PRLR (prolactin receptor)
- GHSR (growth hormone secretagogue receptor)
- ANGPT2 (angiopoietin 2)
- PON1 (paraoxonase 1)
- AXIN2 (axin 2)
- HMGA2 (high mobility group AT-hook 2)
- NPPB (natriuretic peptide B)
- HSD11B2 (hydroxysteroid 11-beta dehydrogenase 2)
- DNMT1 (DNA methyltransferase 1)
- MEN1 (menin 1)
- SULT2A1 (sulfotransferase family 2A member 1)
- NPPA (natriuretic peptide A)
- ANGPT1 (angiopoietin 1)
- CDK1 (cyclin dependent kinase 1)
- CTNNB1 (catenin beta 1)
- CYP17A1 (cytochrome P450 family 17 subfamily A member 1)
- NPBWR1 (neuropeptides B and W receptor 1)
- HSD3B2 (hydroxy-delta-5-steroid dehydrogenase, 3 beta- and steroid delta-isomerase 2)
- NPW (neuropeptide W)
- IGSF1 (immunoglobulin superfamily member 1)
- NPB (neuropeptide B)
- SGCA (sarcoglycan alpha)
- TEN1 (TEN1 subunit of CST complex)
- KCNE1 (potassium voltage-gated channel subfamily E regulatory subunit 1)
- SOAT2 (sterol O-acyltransferase 2)
- TINF2 (TERF1 interacting nuclear factor 2)
- MAP2K6 (mitogen-activated protein kinase kinase 6)
- NNT (nicotinamide nucleotide transhydrogenase)
- C2 (complement C2)
- VIPR1 (vasoactive intestinal peptide receptor 1)
- IL13RA2 (interleukin 13 receptor subunit alpha 2)
- CAMK2B (calcium/calmodulin dependent protein kinase II beta)
- TMPRSS11D (transmembrane serine protease 11D)
- IFITM3 (interferon induced transmembrane protein 3)
- CDKN1C (cyclin dependent kinase inhibitor 1C)
- NOTO (notochord homeobox)
- ATF1 (activating transcription factor 1)
- PRKCA (protein kinase C alpha)
- KCNQ1 (potassium voltage-gated channel subfamily Q member 1)
- UHRF1 (ubiquitin like with PHD and ring finger domains 1)
- SOAT1 (sterol O-acyltransferase 1)
- CCNE2 (cyclin E2)
- HHEX (hematopoietically expressed homeobox)
- IL1R2 (interleukin 1 receptor type 2)
- KCNJ5 (potassium inwardly rectifying channel subfamily J member 5)
- CAMK2G (calcium/calmodulin dependent protein kinase II gamma)
- AGTR1 (angiotensin II receptor type 1)
- PSMC6 (proteasome 26S subunit, ATPase 6)
- KCNK9 (potassium two pore domain channel subfamily K member 9)
- JUNB (JunB proto-oncogene, AP-1 transcription factor subunit)
- IFITM2 (interferon induced transmembrane protein 2)
- CDK2 (cyclin dependent kinase 2)
- IGFBP2 (insulin like growth factor binding protein 2)
- RAMP2 (receptor activity modifying protein 2)
- RAMP1 (receptor activity modifying protein 1)
- FKBP5 (FKBP prolyl isomerase 5)
- SLC32A1 (solute carrier family 32 member 1)
- YME1L1 (YME1 like 1 ATPase)
- ADM (adrenomedullin)
- CALCRL (calcitonin receptor like receptor)
- ACKR5 (atypical chemokine receptor 5)
- IGF2 (insulin like growth factor 2)
- TXNRD2 (thioredoxin reductase 2)
- AXIN1 (axin 1)
- LEPR (leptin receptor)
- CYP11A1 (cytochrome P450 family 11 subfamily A member 1)
- LEP (leptin)
- CEBPD (CCAAT enhancer binding protein delta)
- DNASE1 (deoxyribonuclease 1)
- ABCG1 (ATP binding cassette subfamily G member 1)
- PAX8 (paired box 8)
- JAK2 (Janus kinase 2)
- GADD45A (growth arrest and DNA damage inducible alpha)
- MMP10 (matrix metallopeptidase 10)
- IGF1 (insulin like growth factor 1)
- AKT1 (AKT serine/threonine kinase 1)
- MECP2 (methyl-CpG binding protein 2)
- CCND2 (cyclin D2)
